microRNA set: NAD-dependent histone H3K9 deacetylase activity (GO:0046969)
Species: Homo sapiens
Database: miEAA, GO Annotations indirect mature

microRNAs (38):
- hsa-let-7c-5p
- hsa-miR-124-3p
- hsa-miR-126-3p
- hsa-miR-128-3p
- hsa-miR-132-3p
- hsa-miR-133b
- hsa-miR-138-5p
- hsa-miR-142-5p
- hsa-miR-155-3p
- hsa-miR-155-5p
- hsa-miR-181a-5p
- hsa-miR-181b-5p
- hsa-miR-181c-5p
- hsa-miR-192-5p
- hsa-miR-199a-5p
- hsa-miR-199b-5p
- hsa-miR-200c-3p
- hsa-miR-204-5p
- hsa-miR-215-5p
- hsa-miR-216a-5p
- hsa-miR-217-5p
- hsa-miR-218-5p
- hsa-miR-22-3p
- hsa-miR-221-3p
- hsa-miR-23b-3p
- hsa-miR-29c-3p
- hsa-miR-331-3p
- hsa-miR-34a-3p
- hsa-miR-34a-5p
- hsa-miR-373-3p
- hsa-miR-4474-5p
- hsa-miR-449a
- hsa-miR-449b-5p
- hsa-miR-520c-3p
- hsa-miR-543
- hsa-miR-548at-5p
- hsa-miR-9-5p
- hsa-miR-92a-3p
